Organism: Homo sapiens
Source: Enrichr library Rummagene signatures
Set type: gene sets mined from supplementary tables of open-access papers
Resource: https://rummagene.com/

Labelled up (1588):
ZNF146, CALD1, SMARCD3, DLL3, CDK10, CHTOP, BAG6, GRIK3, TP53, BEST3, MLLT1, OBSL1, FKBP9, UTP18, PIH1D1, SHARPIN, TAF11, NUMA1, CHMP2A, SLC35B2, B4GALNT4, SNRPC, SGSM3, RUVBL2, MBD3,
RSAD1, DHPS, RRP9, ARVCF, CFAP20, SPRY2, TMEM106C, ZNF608, ZMAT1, PAN2, PCBP2, CDK11A, AAMP, PNRC2, HCFC1, RBM14, TLE2, CITED1, UBA2, DDX39A, PLXNB2, MRFAP1L1, LFNG, TBC1D17, GTF3C5,
CIZ1, USP1, AHCY, UBE2E3, GNB2, NES, NUP205, LDLRAD3, DGUOK, CSK, CSAD, SALL1, HMGN3, ZKSCAN1, ZNF513, CSPG4, DMPK, NOP56, PTPN12, MANEAL, LTBP3, MYBBP1A, DTYMK, MRPS34, SGCB,
CCDC93, SMARCC2, TXNDC12, NUBP2, TAF7, LIMA1, VAT1, PRKCSH, CCND2, AKAP17BP, ERF, KDM4A, HNRNPA2B1, SHC2, NPNT, GNL2, UNG, ABL1, MAN2C1, NELFA, CENPT, NAA20, FZD7, GNG5, PIDD1,
MED16, MACROH2A2, DDX41, TMED9, TMUB1, MKRN4P, RGL2, PFN1, KHDRBS1, TUBA1A, FUBP3, CDC20, P3H4, PSMC5, ARL4A, HNRNPCL1, RFC4, PPP1CA, CDK1, SYF2, GRAMD1A, PCED1A, SF1, POLR2J, NCOR2,
SS18, HMGA1, NXT1, CCT3, RCC2, ODF2, RPN2, KDM1A, TP53INP1, ITPA, SDF4, PSMC4, CSNK1G2, TCP1, NFIL3, SH3GL1, BUD31, ZNF512B, TRA2A, CTTN, OSGEP, PPDPF, NID1, SF3B3, SEPTIN9,
WSB1, ADNP, GAS1, SHD, CBX5, ARGLU1, BCL6, CTBP1, SLC52A1, RPL22, UBA1, NABP2, SLC39A7, CHD7, NADK, SAMD1, HNRNPDL, NUDT1, SCAF1, PSMD2, SSBP4, CLDN15, BCAS2, TULP3, PRPF39,
MRM2, NONO, TAF15, DLL1, SNRPA, SALL3, SLBP, SRSF4, TUBB6, ATAT1, STAT2, TNRC18, RNF122, AKR1B1, ARHGAP33, SPRY4, EIF2S3, TMEM175, ARPC1A, CENPH, MARCHF8, LSM4, LRFN4, RNF167, FLNA,
KEAP1, PPP6R2, SOX21, NPM3, SLC25A1, NUCLEOLIN, GTF3C6, TBKBP1, MRPS21, MED24, PABPC4, TRABD, TRAFD1, ZMYND19, PMPCB, CNPPD1, ERH, SOX8, DAZAP1, ENAH, GGH, TMEM259, NTN1, HDAC3, CDC42,
TGFB1, U2SURP, FAM50A, OGT, CRCP, TRMT1, CHD4, ASAP3, ATP6V1G1, SERBP1, ZNF282, UBE2M, HNRNPU, PLXNB3, KPNA2, FBL, TAF1C, AMH, EIF2S3B, SSB, IP6K2, CEBPG, PSMG3, DAPK3, CKS2,
ADGRB1, SETD5, AURKB, RHEB, HNRNPK, GCN1, CYTH2, FZR1, DHX16, ARFGAP1, DCAF8, CHIC2, HMGB1, CDCA5, PSMB2, DPY19L1, RNF114, TRAF7, NKAIN4, NFKBIB, ZEB1, CCT8, COL20A1, PTN, KMT2B,
DDAH2, TNPO3, TPD52L2, THOC6, POU3F2, LAS1L, EIF6, GOLPH3, ASCL1, PLAAT1, IER2, COL4A2, PRDX4, RXRB, TRAF4, CCNL2, KCTD5, PPP1R18, MOV10, SPINDOC, PAIP1, NDOR1, DPYSL5, TSC2, PDCD6IP,
YTHDC1, DCAF15, PCNA, RAN, PPM1G, PPP5C, CCDC137, TAP1, PRCC, DUSP6, MRFAP1, B4GALT5, MFF, EGFR, ATAD3B, MRC2, RARA, CACNG4, PRPF38B, SUPT5H, UBE2T, RPRM, PLVAP, UNK, GLCCI1,
AAAS, RPS5, KCTD3, TMPO, UCKL1, ZNF679, CCT5, C1QL1, RBM38, PSMD8, SUGP2, KDM5C, C1QBP, ANO8, GANAB, TUBG1, PPP1R14B, VHL, PTTG2, CPSF6, NCBP2L, MARCKS, ATF6B, IFNGR2, SUMO2,
ZNF722, HNRNPA3, CKAP4, RBM15B, DMAP1, DBN1, PSPH, TIMM44, ANP32CP, POMGNT1, KLHDC8A, SERPINH1, ANTKMT, RBMX, RBM10, LZTR1, RAC1, PNN, SOX2, EBF4, NOP14, CNBP, CENPV, SLC52A2, SKI,
HNRNPC, HARS2, DPM1, RNF146, POLD1, LHFPL6, CDCA8, THBS3, GPS1, CTDSP2, RING1, RFC2, WDR45B, BZW2, HIRIP3, KPTN, RFNG, SNW1, VPS28, CLPP, HAUS1, PLAT, TK1, NUDC, ACIN1,
CDCA7L, TMEM145, SRM, GPC2, GSTM2, FRMD8P1, SLC16A1, CALR, CNN3, SOX9, DHX9, NAA40, EZH2, MCL1, TMSB15A, NARF, INTS1, PPP1R10, CAPN5, YJU2B, PQBP1, BRAT1, TMEM147, ATXN2L, PES1,
JUN, SRSF3, MEA1, TMEM129, TOMM40, ZNF655, EIF5AL1, RTKN, MMP14, ILF2, CHAF1A, FRMD8, TMEM230, CNTROB, FASTKD4, HSPD1, MCM6, RPS15, R3HDM4, PHRF1, SF3B4, ASXL1, MCRS1, MBD6, INTS15,
PRRX1, SLC25A39, LUC7L2, GPC1, KIF22, TNIP2, BUD23, DYNC2I2, MARCHF9, AKIRIN2, RPF1, PRPF6, FUS, TUBB2B, DVL3, TAF13, ZYX, ARF4, COL6A1, PLK1, NT5C, SNRNP70, LEMD2, ZNF711, ILF3,
BANF1, TCF3, AMOTL2, PSMB7, ECH1, REPIN1, ERCC1, POGZ, RIMKLB, DGCR2, GGCT, EIF3G, TRIM28, CCT7, PBK, FNBP4, MRTO4, METTL1, NKIRAS2, HNRNPA1L3, WIZ, GAL3ST4, CDKN1B, DHX40, GMNN,
UBALD2, H2AZ2, DKC1, RPS19, CENPF, POFUT1, SPEN, GADD45G, HNRNPUL1, PLXNA3, TTYH3, NASP, JAG1, AK2, MDK, CDK11B, NRBP2, SRSF2, PLOD3, PTPRS, TRA2B, ODC1, F2R, USF1, RBBP7,
MTCL2, INPPL1, FANCG, ACTL6A, HSPE1, COA5, RAD21, DEK, ARHGDIA, RSL24D1, WBP1, ETV1, UBAP2L, AASS, LONP1, EIF4G3, ZNF316, SH2B1, ACTG1, SMOC1, CDK6, PPP4C, LYPLA2, CTNNA1, POLD2,
MTA1, RCC1, DHX38, KMT2E, PSPC1, ARRB2, ING4, TBCB, ADAM9, NME2P1, KAT2A, TRIR, SETSIP, IRF2BP1, EMILIN3, ANKRD13B, XRCC6, ZDHHC8, GUSB, EIF2B1, RRM1, PPIA, TACC3, NOP2, ASIC1,
HNRNPUL2, U2AF2, H2AX, TCERG1, TUBGCP6, LRRC4B, PTGFRN, MACROH2A1, DXO, TIMM13, SRSF7, SRSF5, SPOUT1, ZBTB12, SCN3A, IFT20, PTPRZ1, OGFR, CDC25B, CYTL1, NRAS, POMT1, EMC10, DPH2, COQ4,
TCF7L1, TFDP3, BTBD2, VASH1, IWS1, SLC39A1, RCC1L, CALU, ELP1, KIF11, SRSF10, LMAN2, DDX23, TSEN15, MSL1, CLK1, LAPTM4B, PPP1CB, RNF40, NCAPH, ELOA, ANXA5, FAAP100, SOX13, HMG20B,
CMTM3, HERPUD2, MSI1, MEST, PRPF31, HNRNPCL2, SOX11, E2F1, SEC61A1, MICAL1, FUBP1, PTGES3, CPSF7, GADD45A, KARS1, EIF2B5, GPR173, ACAP3, BAX, ADPRS, TARBP1, IRF2BPL, RAD23B, GSS, SSRP1,
BOD1, IST1, MNDA, UROD, PDGFA, UBTD2, PRRC2A, EIF3B, TUG1, SPPL2B, HNRNPA1L2, ANAPC11, SCAND1, MTSS1, MCM2, OLIG2, POLR2J2, AKIRIN1, PAGR1, AATF, HNRNPF, ENOPH1, NFIB, MMP2, ITGB8,
TPM4, URI1, BTG1, AKT2, PIMREG, CD2BP2, COLGALT1, PLOD1, KIZ, DCAF7, SUPT16H, CIC, PGD, UBE2D2, NOC2L, TMX1, MAD2L2, MTERF3, TMSB4X, FKBP3, CSRP2, MAML2, ABCF1, NKX2-2, GPSM1,
CDKN2C, NCAPH2, H1-0, SNRPD2, PXDN, PTOV1, SAP30, REC8, PATZ1, PRKDC, H3-3A, NME1-NME2, MOSPD3, CENPX, BUD13, YTHDF1, DNMT1, PAXBP1, SEPTIN7, LTBP4, SNRNP200, FSD1, SMC3, COL5A2, CDC16,
FLYWCH2, DPH7, TCEAL9, JTB, ASIC3, UQCRHL, SCRIB, RABAC1, GPAT4, VPS37B, SNRNP40, SBK1, MPZL1, TAX1BP1, DCAF12, H3-5, LSM10, LAMB2, CIAPIN1, SEC61G, GGT7, RGS16, DUS1L, VCAN, SUB1,
LMO1, ARID1A, IRF2BP2, SAE1, PYHIN1, TFDP1, POLR2H, MEX3D, HDGFL2, H1-10, PHF19, RAC3, PTPRF, EIF4A3, HTATSF1, DENR, DOT1L, RBCK1, ARHGEF1, GATM, CIAO2B, KDELR2, PPP1R8, CBX3, FIP1L1,
ZWINT, FTSJ3, IGLON5, FAM110B, POLR2J3, TIA1, PDIA3, NELFCD, PABPN1, DVL1, NUP42, MELK, GIGYF1, NCLN, ZNF428, PCNP, PSMC2, RPN1, KIF2C, BRD2, CC2D1A, IRF3, GID8, BIRC5, CUEDC1,
DDX39B, SPAG5, BLMH, TMED4, TRIB2, ASNS, MDFI, HM13, TPTEP2-CSNK1E, GLE1, SGTA, TRIT1, PRKRIP1, CADM4, ZNF212, ARL6IP6, ORMDL1, RBM42, TCIM, EMD, VEZF1, IGFBP3, CD276, DDX3X, SRSF6,
YJU2, STK36, GRIK5, NELFE, ZNF561, RNPEP, ELP5, NR2C2AP, STMP1, SYMPK, MYBL2, CBX1, MIDN, UBE2H, ZRANB2, PSMA3, RPS8, HMGB2, UBE2E1, POP7, COL9A3, MIIP, ROMO1, TMEM248, PHC2,
HNRNPH1, TPX2, CCER2, PLP2, TPR, CLIP2, MEPCE, CLK2, SELENOH, MEOX2, ZNF562, ANP32E, DESI2, NRM, MATCAP1, NME4, ADRM1, PKN1, CCNA2, WDR6, PCIF1, B4GALNT1, PSME2, PARK7, RANBP1,
HEXD, SEPHS1, CZIB, POLR2B, HDAC6, HNRNPA0, COPG2, ZBTB17, EVL, CHPF2, SNRPE, LDHA, TIMM50, CDC37, CHD1L, NKTR, PPARD, MCM5, KBTBD2, MCM4, DDIT4, SNRPB, RPA1, ZNF266, FAM193A,
SGCE, TCF19, DNAJC8, NPM1, EIF4EBP1, MXD4, NELFB, LSM5, ATP13A1, SF3A3, KHDC4, MKI67, CCAR2, CCNB1, CDV3, SLC39A6, EIF3I, MT-ATP8, PAICS, TMEM167A, CDCA7, SRSF11, XRN2, RNF10, FKBP10,
RBBP4, COPA, COPG1, POLRMT, GNG5B, DENND2A, HMGXB3, NUDT10, ARHGEF7, BRD4, CEP131, CRMP1, RAD51AP1, HNRNPCL4, ZFAND3, YBX1, PHF5A, RBM39, RALGDS, STAT5B, QTRT1, RAD23A, ARHGEF6, TMEM128, AGRN,
B3GALT6, NAB1, IPO9, COA4, POLR2G, LIG1, ANKRD10, RAB11FIP3, ARHGEF25, VIPR2, DVL2, UBE2S, CPSF4, ATF4, VPS37D, RALY, ACTB, IVNS1ABP, NAP1L4, UXT, HNRNPH3, CTNND1, MAZ, DVL1P1, POLDIP3,
MEX3A, HIF1A, RPA2, AP3D1, GTPBP2, CLASRP, CCAR1, HIBADH, ATAD3A, NAT9, LSM14B, AUP1, AKAP8L, KLF15, VEGFA, NLGN2, RPS16, EIF3D, OS9, PAK1IP1, SRP72, OSTC, XPO1, LUC7L3, EML3,
CREBZF, SNRPB2, PTMS, ATG4B, MDM4, PLCG1, WDR5, POU3F3, RPL28, TCF12, SAFB2, NCAPD2, PPIB, YKT6, PDCD5, CCND1, CTTNBP2, VANGL2, TYK2, ULK3, CDK4, SMO, ZNF664, ZFP36L2, EFS,
HSD17B10, CPSF1, B4GALT2, LSM7, SNRPF, WTAP, MLEC, GTPBP6, ZNF486, MOGS, PSMD3, DSEL, NUSAP1, TSPAN31, SNX7, MLH1, STAG2, PSRC1, TMEM255A, TRIAP1, PRPF38A, DDX5, RAF1, INSM1, GAA,
PEX6, ARAF, DDX42, PCGF3, HSP90B2P, P4HB, MRPL47, RPAIN, NUP85, NCOA5, TIMELESS, ATAD3C, RASSF4, VAV2, FSCN1, UBE2G2, NRDC, RPL11, HILPDA, EPHB3, UQCRH, HNRNPD, BRD8, IRX1, SSR2,
SNRPG, RCOR2, ERBB3, CHERP, CDC7, ARIH2, FAM32A, BOP1, CAPZA1, DMTF1, TRIM65, PTTG3P, CASP9, CDC42SE1, PHF2, SH3GLB1, FEN1, TOP2A, TCEA2, CCNL1, TMEM100, CSNK1D, SMARCA4, PRP4K, MRPS26,
RSRP1, ELN, ZNF362, EIF2AK1, KDELR1, KANSL2, EWSR1, CRISPLD1, WSCD1, ZSWIM8, CSNK1E, DDX49, SFPQ, CMPK1, MSTN, INTS3, CCDC97, PDPN, HNRNPA1, MCAM, RPL5, PLEKHG2, NOTCH1, KPNB1, PARL,
STAB1, SON, MDH2, TMED2, MTHFD2, TPST1, SLC4A2, RPS11, ZNF629, GNL3, TMUB2, ERAL1, ABCF2, ZNF853, NOVA1, HNRNPR, CDK9, UBE2J2, CDH2, KRT10, SAP30BP, RNASEH2A, HSP90B1, CCDC124, MGME1,
ACTN2, YIPF3, FYN, IFT52, PACSIN2, PHB2, DST, BCAR1, CENATAC, HNRNPAB, JPT1, ALYREF, TEX261, MMP16, CHTF18, STIP1, APEX1, DDRGK1, PAFAH1B3, KIF4A, JPT2, SMS, SLC38A10, LUC7L, CKAP2,
PNRC1, PRC1, SRRM2, SMARCC1, DYNLT1, SRRM1, ZNF735, SEMA6A, NT5DC2, ZC3H4, CRTC2, DCTN2, MYT1, ACLY, MRPL18, GNAS, DUT, THYN1, APH1A, FARSA, SRSF1, CDC34, PRR14, IDH1, HP1BP3,
LRRC47, RHPN1, BAZ1B, NCBP2, PXDC1, NEU4, HMGB3, ZC3H11A, HIP1, ALKBH2, HSPBP1, SOX12, ZNF580, CFL1, RECQL4, DDX27, PTP4A3, RBM6, INTS11, NDUFS2, IK, SF3B1, PAF1, RBM5, CD151,
OFD1, CFDP1, APC2, SAFB, RBM3, ARHGEF10L, SNX4, NUDT11, HDAC1, CNOT3, ARC, RDX, DAXX, IFRD1, ZNF3, DCX, COL28A1, GATAD1, CCDC14, SMG5, PSMA7, PPP1R35, MPDU1, H2AZ1, DUSP12,
PBX2, FANCI, ACADVL, ZNF768, RBM25, BCAN, BPGM, PCMTD2, RHNO1, FAM20C, PDIA4, ZNF22, KLHL7, SMARCA5, MAGED1, WDR46, PSMB4, TRIM26, ID4, FOXG1, TLN1, TRPC4AP, ATAD2, LRWD1, RNASEH2C,
ARHGEF2, PCGF2, CTDNEP1, UPF3B, LMF2, PTMA, PRPF3, SF3B2, FABP7, TRMT112, CREB5, LSM14A, LAMC1, CACNG7, RRM2, COL16A1, ID3, TRIM24, PHF1, TARDBP, CENPB, SF3B6, HAUS5, PER1, MEN1,
TSPAN13, SLC75A1, DDOST, IGFBP2, DTX3, TLE1, FLII, HMGN1, LBR, NFIA, PFDN6, PPP1CC, DSCAM, TOP1, NUP188, RNPS1, RBM14-RBM4, NME1, ASF1B, COPS6, ZC3H11B, GSTK1, ARMCX3, TSEN54, BOD1L2,
PDGFRA, LENG8, ATP5IF1, SRSF9, PTBP1, NRBP1, GPX7, TYMS, AKAP8, SPC24, EHMT2, NIFK, COPZ1, BYSL, UBXN4, DNTTIP1, KIFC1, CTCF, FOXM1, SLC35A4, STOML2, RBPJ, STK38, NCSTN, HNRNPL,
CASP3, NOP58, SMIM30, SLC25A29, SF3A2, METTL17, CSDE1, TSEN34, HES1, CXXC1, RPL17, MIF, CDK2, MAF1, PDAP1, RND3, MCM7, CSE1L, BLVRA, MKRN1, SPTSSA, PFDN2, GUCD1, SRP14, DUS3L,
PTTG1, GRIA4, TSPAN12, MANF, DPM2, VARS2, WDR83OS, TNC, SELENOF, XPO6, ARMCX2, SMC1A, OLIG1, LRRC59, POLR2A, CDK5RAP3, XAB2, PABPC1L, NOP53, NAT14, SORBS3, NUP62, TRO, XRCC5, KIF4B,
NSUN2, HMGN2, GAR1, CORO1C, PRMT1, TBCA, POLDIP2, TMEM158, AKAP17A, DHX15, ERGIC3, TOP2B, COL11A1, E2F4, TUBB, KRI1, HDGF, ARHGEF40, PYCR1, SCNM1, VMA21, CAPZB, SART1, BRICD5, NXF1,
RALA, ATP5MF, MRPL9, PPIL1, YTHDF2, EIF5A, SOX4, RBM22, ZNF506, ACTN4, ALDH18A1, SNX22, MAPRE1, FERMT1, IDH3B, CITED2, ASIC4, RHOT2, MYO9B, PA2G4, SMARCB1, GRIA2, SYNCRIP, ANP32B, DDX17,
ENTR1, CHCHD3, DDIT3, TRIM9, ZMIZ2, SUN1, CEBPD, EFTUD2, CAPN2, RAB11B, PNISR, LMNB2, ABCF2-H2BK1, THRAP3, PDIA6, SNRPD3, CCNB2, SNAPIN, IFI44, IRAK1, SKA2, MARCKSL1, INPP5E, ANKZF1, TPM2,
YES1, CPXM1, MYCN, ANAPC2, SEMA5B, ATF7IP, ELAVL1, SRRT, KCTD15, ATRAID, COL4A1, RFTN2, RGS1, GPBP1, KIF18B, UHRF1, NME2, STX16, NT5C3B, TUFM, RPS2, ZNF692, DDX56, PCDH15, LSM2,
PHLDA1, UBTF, SNRPGP15, LMNB1, TRIO, LANCL2, UBE2C, POLE3, EXOSC10, CBFB, MTA2, LEO1, EIF4H, EXOSC8, CCDC47, SEC61B, COG4, MAP4K5, CNPY4, MRPL32, VBP1, LRP5, STRN4, USP21, MAT2A,
SPAG9, SZRD1, CPNE1, FAM193B, KHSRP, NOL11, MAGOH, XRCC1, CARHSP1, IGSF9B, ANP32A, MYDGF, METTL3, TRAM1, CPNE2, NHP2, ZNF598, VARS1, FAM3C, KRCC1, USF2, RGS11, ZHX2, HIF3A, CENPU,
SFRP4, MCM3AP, MCM3, BGN, MAST2, CALCOCO1, ALCAM, DSN1, SELENOO, FUZ, MMP9, RAVER1, DPYSL4, TNFRSF21, PCBP4, VPS16, EIF4G1, PLXNB1, TPP2, BCHE, CUL1, SMARCD1, LAMTOR5, MRPL20, RACGAP1,
BTG3, UPF3A, NFIX, WDR18, CAD, CIRBP, FASTK, TELO2, TXLNA, HNRNPM, REXO4, IDUA, SET

Gene set: PMC9094412-Table 3.xlsx-Supplementary Table S3-Up-regulated DEGs In The Cl2 Subgroup
Study: PMC9094412
